non-motile cilium assembly (GO:1905515)
Homo sapiens, miEAA, GO Annotations indirect mature

microRNAs (330):
hsa-let-7a-5p, hsa-let-7b-5p, hsa-let-7c-5p, hsa-let-7d-5p, hsa-let-7e-5p, hsa-let-7f-5p, hsa-let-7g-5p, hsa-let-7i-5p, hsa-miR-103b, hsa-miR-106b-5p, hsa-miR-1184, hsa-miR-1206, hsa-miR-122-5p, hsa-miR-1224-3p, hsa-miR-1229-3p, hsa-miR-1229-5p, hsa-miR-124-3p, hsa-miR-1245a, hsa-miR-125a-3p, hsa-miR-126-5p, hsa-miR-1260a, hsa-miR-1260b, hsa-miR-1266-3p, hsa-miR-1266-5p, hsa-miR-127-5p,
hsa-miR-1271-5p, hsa-miR-1273h-5p, hsa-miR-1276, hsa-miR-1277-5p, hsa-miR-129-5p, hsa-miR-1291, hsa-miR-1296-5p, hsa-miR-1297, hsa-miR-1298-3p, hsa-miR-1298-5p, hsa-miR-1304-3p, hsa-miR-132-3p, hsa-miR-1321, hsa-miR-134-5p, hsa-miR-136-5p, hsa-miR-138-2-3p, hsa-miR-142-5p, hsa-miR-143-5p, hsa-miR-149-3p, hsa-miR-155-5p, hsa-miR-15a-3p, hsa-miR-1827, hsa-miR-183-5p, hsa-miR-186-3p, hsa-miR-186-5p,
hsa-miR-1910-3p, hsa-miR-1915-3p, hsa-miR-192-5p, hsa-miR-193a-3p, hsa-miR-193b-3p, hsa-miR-197-3p, hsa-miR-197-5p, hsa-miR-19b-3p, hsa-miR-203b-3p, hsa-miR-212-5p, hsa-miR-214-5p, hsa-miR-222-3p, hsa-miR-224-5p, hsa-miR-2276-5p, hsa-miR-24-3p, hsa-miR-2467-3p, hsa-miR-25-3p, hsa-miR-26a-5p, hsa-miR-26b-5p, hsa-miR-298, hsa-miR-30b-3p, hsa-miR-30c-1-3p, hsa-miR-30c-2-3p, hsa-miR-3118, hsa-miR-3126-3p,
hsa-miR-3132, hsa-miR-3133, hsa-miR-3135b, hsa-miR-3149, hsa-miR-3155a, hsa-miR-3155b, hsa-miR-3156-5p, hsa-miR-3162-5p, hsa-miR-3173-5p, hsa-miR-3176, hsa-miR-3185, hsa-miR-3189-3p, hsa-miR-3192-5p, hsa-miR-32-3p, hsa-miR-329-3p, hsa-miR-335-3p, hsa-miR-335-5p, hsa-miR-33a-5p, hsa-miR-340-5p, hsa-miR-342-5p, hsa-miR-34b-3p, hsa-miR-3606-3p, hsa-miR-361-3p, hsa-miR-361-5p, hsa-miR-3612,
hsa-miR-3614-5p, hsa-miR-362-3p, hsa-miR-3622a-3p, hsa-miR-3622b-3p, hsa-miR-3622b-5p, hsa-miR-3652, hsa-miR-3663-5p, hsa-miR-3664-3p, hsa-miR-3672, hsa-miR-3689a-3p, hsa-miR-3689b-3p, hsa-miR-3689c, hsa-miR-369-3p, hsa-miR-3692-5p, hsa-miR-373-3p, hsa-miR-374a-5p, hsa-miR-374b-5p, hsa-miR-375-3p, hsa-miR-376a-5p, hsa-miR-376c-3p, hsa-miR-377-3p, hsa-miR-377-5p, hsa-miR-382-5p, hsa-miR-383-3p, hsa-miR-3922-3p,
hsa-miR-3927-3p, hsa-miR-3929, hsa-miR-4257, hsa-miR-4268, hsa-miR-4284, hsa-miR-4291, hsa-miR-4313, hsa-miR-432-5p, hsa-miR-4329, hsa-miR-4418, hsa-miR-4430, hsa-miR-4433a-3p, hsa-miR-4433b-3p, hsa-miR-4446-5p, hsa-miR-4448, hsa-miR-4451, hsa-miR-4458, hsa-miR-4463, hsa-miR-4465, hsa-miR-4478, hsa-miR-449b-3p, hsa-miR-4500, hsa-miR-4502, hsa-miR-4518, hsa-miR-451b,
hsa-miR-4524a-3p, hsa-miR-4537, hsa-miR-455-3p, hsa-miR-4649-3p, hsa-miR-4659a-3p, hsa-miR-4659b-3p, hsa-miR-4664-5p, hsa-miR-4668-5p, hsa-miR-4695-5p, hsa-miR-4700-3p, hsa-miR-4703-3p, hsa-miR-4706, hsa-miR-4714-3p, hsa-miR-4717-5p, hsa-miR-4726-3p, hsa-miR-4728-5p, hsa-miR-4731-5p, hsa-miR-4733-5p, hsa-miR-4739, hsa-miR-4742-3p, hsa-miR-4749-5p, hsa-miR-4755-5p, hsa-miR-4756-5p, hsa-miR-4760-3p, hsa-miR-4777-5p,
hsa-miR-4795-3p, hsa-miR-484, hsa-miR-485-5p, hsa-miR-486-5p, hsa-miR-490-3p, hsa-miR-5000-5p, hsa-miR-5002-3p, hsa-miR-5006-3p, hsa-miR-5008-5p, hsa-miR-500a-5p, hsa-miR-501-5p, hsa-miR-504-3p, hsa-miR-509-3-5p, hsa-miR-509-5p, hsa-miR-513a-3p, hsa-miR-513c-3p, hsa-miR-517-5p, hsa-miR-5186, hsa-miR-5192, hsa-miR-532-3p, hsa-miR-544a, hsa-miR-545-3p, hsa-miR-548a-5p, hsa-miR-548ab, hsa-miR-548ad-5p,
hsa-miR-548ae-5p, hsa-miR-548ak, hsa-miR-548am-5p, hsa-miR-548ao-5p, hsa-miR-548ap-5p, hsa-miR-548aq-5p, hsa-miR-548ar-5p, hsa-miR-548as-5p, hsa-miR-548at-5p, hsa-miR-548au-5p, hsa-miR-548av-5p, hsa-miR-548ax, hsa-miR-548ay-5p, hsa-miR-548b-5p, hsa-miR-548bb-5p, hsa-miR-548c-5p, hsa-miR-548d-5p, hsa-miR-548h-5p, hsa-miR-548i, hsa-miR-548j-5p, hsa-miR-548k, hsa-miR-548l, hsa-miR-548o-5p, hsa-miR-548w, hsa-miR-548y,
hsa-miR-555, hsa-miR-5585-5p, hsa-miR-5589-5p, hsa-miR-559, hsa-miR-5590-3p, hsa-miR-561-3p, hsa-miR-564, hsa-miR-568, hsa-miR-5692a, hsa-miR-5692b, hsa-miR-5692c, hsa-miR-5693, hsa-miR-5697, hsa-miR-5698, hsa-miR-5704, hsa-miR-583, hsa-miR-587, hsa-miR-590-3p, hsa-miR-593-5p, hsa-miR-602, hsa-miR-605-5p, hsa-miR-6086, hsa-miR-610, hsa-miR-615-3p, hsa-miR-622,
hsa-miR-642a-5p, hsa-miR-6499-3p, hsa-miR-650, hsa-miR-6500-3p, hsa-miR-6504-3p, hsa-miR-6511a-5p, hsa-miR-6513-3p, hsa-miR-6514-3p, hsa-miR-6516-3p, hsa-miR-6516-5p, hsa-miR-652-3p, hsa-miR-656-3p, hsa-miR-656-5p, hsa-miR-665, hsa-miR-6731-5p, hsa-miR-6739-3p, hsa-miR-6747-3p, hsa-miR-6749-3p, hsa-miR-6752-3p, hsa-miR-6760-5p, hsa-miR-6764-5p, hsa-miR-6765-3p, hsa-miR-6772-3p, hsa-miR-6775-3p, hsa-miR-6779-5p,
hsa-miR-6780a-5p, hsa-miR-6785-5p, hsa-miR-6788-5p, hsa-miR-6795-3p, hsa-miR-6799-3p, hsa-miR-6799-5p, hsa-miR-6807-5p, hsa-miR-6811-3p, hsa-miR-6826-3p, hsa-miR-6831-5p, hsa-miR-6840-3p, hsa-miR-6842-3p, hsa-miR-6845-3p, hsa-miR-6847-3p, hsa-miR-6854-5p, hsa-miR-6861-5p, hsa-miR-6864-3p, hsa-miR-6875-3p, hsa-miR-6878-5p, hsa-miR-6883-5p, hsa-miR-6884-5p, hsa-miR-6887-3p, hsa-miR-6890-3p, hsa-miR-6892-3p, hsa-miR-6895-3p,
hsa-miR-7106-5p, hsa-miR-7151-3p, hsa-miR-7152-3p, hsa-miR-7153-3p, hsa-miR-7156-3p, hsa-miR-7160-5p, hsa-miR-744-5p, hsa-miR-7705, hsa-miR-7849-3p, hsa-miR-7851-3p, hsa-miR-7852-3p, hsa-miR-7856-5p, hsa-miR-7977, hsa-miR-8054, hsa-miR-8055, hsa-miR-8068, hsa-miR-8079, hsa-miR-8085, hsa-miR-8485, hsa-miR-873-3p, hsa-miR-874-5p, hsa-miR-887-5p, hsa-miR-889-3p, hsa-miR-889-5p, hsa-miR-9-5p,
hsa-miR-92a-3p, hsa-miR-93-5p, hsa-miR-944, hsa-miR-96-5p, hsa-miR-98-5p
